Set: PMC5358377-pnas.1615015114.sd02.xlsx-Sheet1-genes With VDR Peaks With And Without D3 VDR
Species: Homo sapiens
Database: Enrichr library Rummagene transcription factors
Study: PMC5358377
Set type: gene sets mined from supplementary tables of open-access papers
Resource: https://rummagene.com/

Genes (1065):
AHSA1, PPP2R5C, TRAPPC6A, GARIN5B, FAM3B, ZDHHC11, LENEP, DVL3, SH2B2, SPACA4, FXYD1, GRK6, EMILIN3, MRPS7, RPLP0P6, GGA2, NEURL1B, SLC39A1, CFAP157, GLIS2, KRTAP10-3, PRRX2, MYL12A, PPP1R27, PTCRA,
LTO1, TSR3, CHRNA4, TMEM94, SYNGR2, IFT43, RASAL1, GRK2, IGFALS, H3-5, NATD1, MAPK8IP1, ZNF367, FASTKD4, MATCAP1, CCDC137, DDX51, ZBTB46, SH3BP2, ISYNA1, SPTB, H4C8, NHP2, CXCR5, SKAP1,
RAPGEF3, BCL9L, ARHGEF28, ARRDC1, ESPL1, PFKL, STPG3, HECTD4, EHBP1L1, ABHD1, KLHL38, SMURF2, PRRT2, LRP4, ZFYVE21, HLA-DMA, SP2, ADAMTS2, SSNA1, EXOC3L4, TEAD3, KRT6B, FOXR1, TGOLN2, ANAPC11,
KRTAP10-1, SMCO1, AMBP, LAMA5, OSGIN1, CDK18, CACNG4, YKT6, SPOP, CLIC3, MAST3, ATG101, ZNF638, KRTAP10-8, TOR1B, FIBCD1, CBARP, IFT22, FCHSD1, WDR20, ACTB, SLC6A17, SLC2A6, SLC4A5, LTBP3,
MTMR4, SLC16A3, FADD, COL6A3, TMEM40, ROM1, CSE1L, VAV2, MYO15B, SRC, RHPN1, TSEN54, WBP1, SNX11, TPT1, EXOC3L1, PDE2A, PREB, ANKRD13D, MYBPHL, TMC5, NELFB, AURKA, TFRC, REC8,
FANCE, OSBPL2, FHL2, PRPH, OSGEP, GMCL1, C2CD2, TFF3, RHEBL1, CDH3, BDH1, SCNM1, CDIPT, PGAM2, ZNF623, ZDHHC11B, TUBA1C, E4F1, SULT1A1, YY1, CGN, PSMG3, MIMS2, HGS, ATP5F1E,
SPTLC1, EHMT1, ERCC3, SMUG1, SCAMP3, PGP, BTBD6, KLHDC4, AGPAT3, COL9A3, EPX, TGFB3, RNF168, MYL12B, TMEM190, IL34, H4C9, RHOD, NPEPL1, IRX4, MRPL41, SREBF1, DPM2, SULT1A3, BBLN,
SLC25A34, RETSAT, FGF3, GSTM5, RNASE4, PDRG1, EVL, INO80B, CCDC33, USP20, GPR37L1, MAMDC4, USP3, FLG2, CBX1, CRAT, RFNG, TPPP, FAAP100, SLC26A11, H4C16, CSRP1, LLGL2, H4C1, ITPK1,
STRA6, POLM, GPR132, ARL16, H4C14, H3C13, PDE4C, MTA2, ZNRD2, CELF1, TACO1, SNCB, GPRC5C, GATA2, TMBIM1, KCP, TOR4A, HCN3, LPCAT1, HOXC8, ABCA2, TMEM203, WDR4, ROPN1L, ACTL6B,
BICDL2, ZNHIT1, LTC4S, ATP5F1D, RHBDD3, NAV1, MRPS34, ACE, COPE, H2AC4, ZNF687, MDP1, SCN4B, NPRL3, DLG2, UBE2S, RAC3, RAB17, PFDN5, H4C4, IRF9, DPM1, DHPS, DUSP2, GBGT1,
SLC5A11, CEBPB, SLC17A9, PSRC1, RNF208, ARHGEF40, AMZ1, FBXL18, LRWD1, RIMS4, FBXL8, JTB, ACTL10, PTRH1, RHBDF1, APRT, CDCA4, PDE6G, TECPR1, AQP2, SLC2A8, TAOK2, NIBAN2, BRD3OS, SEMA4A,
NME1-NME2, WFDC1, CORO2A, MAPK15, RAB5B, HSF4, NUP214, PRIMA1, DGKA, STXBP1, NUDT14, SACK1A, CEP170B, PLOD3, SEPTIN4, CARD14, MKX, ABI3, GRIP2, THEM6, CACNB3, GDF7, NME2, PHLDB1, MIDN,
CFAP73, RNF166, IKBKE, FCN1, BLOC1S4, METRNL, HNF4A, PAXX, KRT82, ARHGDIA, ZXDC, KRT73, ACTN1, GSDMD, ELMO3, WDR37, SLC34A3, CST6, DLX2, EFNA3, NOXO1, PDF, RPUSD1, RPLP0, CASKIN2,
H1-3, SAP25, MRPL53, PCNX3, PKDCC, AMMECR1L, ZNF250, NME1, KRT19, KLHDC9, COL18A1, ARFGAP2, ANO1, CELA1, MAP3K11, SEZ6L2, ELMOD3, DUSP1, CLDN6, NDUFS3, NUTF2, CHGA, DCST2, LRRC3, AMDHD2,
CCDC174, VASN, NDOR1, GTF3C5, BAHCC1, MOCS3, LSR, CTSZ, PHB2, POFUT1, SLURP1, PLTP, PPP4C, SYNPO, EDF1, RARG, UCKL1, COQ4, MIDEAS, KCNQ2, BHLHA15, PLAGL2, SPINK4, DIDO1, GFER,
PHB1, ITGB2, SYT2, PTGES2, PEX16, PVRIG, MRPL11, PTPRN2, MUC17, ASTL, SV2A, ZNF696, GNGT2, LOXL1, SLCO2A1, TCF23, SLC35B1, AGFG2, KRTAP10-9, ARHGAP9, NRBP2, SCYL1, CACNG1, SGSH, CRB2,
STMN3, PRSS8, UBASH3A, EML3, TMEM82, GPBAR1, EIF4A2, KRT18, XTBD1, XRCC3, KRT77, CCND1, KRT79, GCSH, BAIAP3, KIF12, FRG2, LYPD2, H4C12, H4C3, LAMB1, QTGAL, CRLF1, MTSS2, SPATC1L,
ATP5F1EP2, NLRC3, KRT80, TROAP, DERL1, PTPN3, FXYD7, SLX9, FXYD6P3, ROGDI, CDK10, LMX1B, SOX18, MLYCD, TUFT1, MYOG, XXYLT1, RIN3, SLC33A2, FGFR4, CCDC142, TPD52L2, EWSR1, CREB3L1, KCNK7,
CIAO3, PRSS36, PRRT3, KRT78, CDK2, PHACTR3, SLC6A6, SYNGR3, FREY1, GMPR2, TRUB2, PI4KB, NOL3, CXCL12, MLKL, CMIP, GATA5, CREB3L4, ESRRB, KAT5, RPS27, VKORC1, TBL3, LIMK1, SP6,
POLL, PTGES, COL6A2, PUF60, SNAI3, RPL10A, WDR83OS, LY6H, HAUS5, IAH1, H4C11, HOXC9, OTUB2, NOD1, SH3PXD2B, FUS, LIME1, SQSTM1, DNMT3L, H4C6, NFASC, RHOB, PILRB, RPS2, UTS2R,
THOC6, HSP90AA4P, POLR2I, LRCH4, RXRA, DDB2, SNX30, GNPTG, EFNA1, AAMP, SURF6, COPS6, TMED9, B3GAT3, CLDN9, CACNA1G, GNA13, KCNJ12, RPL8, RAB13, DOK7, CTRB1, BCO1, ASPHD1, NPTX2,
FBRSL1, SAP30BP, PIP5KL1, ATXN2L, FIGNL2, MMP25, CSTF1, GRIN1, CD248, FLOT1, MGAT4B, NEDD8, HRH3, CORO1B, ALX3, TSSK4, KRTAP10-5, PLD4, ZNF3, GAN, HIRIP3, SLC61A1, ANKRD39, CTRB2, MC1R,
DNASE1L2, SLC41A3, TGM1, TMEM184A, RIPK4, RBM19, SULT1A4, CRELD1, BRD3, NPDC1, CYSRT1, GPRIN1, BRMS1, ACOT2, IL12RB1, NAPRT, ADRA2B, LPO, TM9SF1, PTK2, SOX13, PRELID3B, NUDT16L1, BAG3, CALML3,
PACSIN3, TMEM179, PRM1, CILP2, USF1, ENTPD2, GALR2, KLHL36, TBC1D24, NT5C, H2AC21, ABTB1, KRT1, KRTAP10-2, MPHOSPH10, KRT6C, CASKIN1, IGFLR1, GLRX5, LY6E, CABLES2, H2BC5, FITM1, DCAF11, KPNA2,
COX4I1, KRTAP10-6, PNKD, MRFAP1L1, RHBG, GSTM1, FAM89B, CLBA1, CSGALNACT2, GCN1, AJM1, EME2, SEMA3F, RPL6, MAP3K6, H2AC20, PLK1, CLK3, PRR15L, TUBB3, GZMH, SLC48A1, DMPK, SPATA2L, ENTPD8,
EMC8, JPH3, FUT7, SLC41A1, DCST1, PMEL, DDX19A, ZBTB7B, PNPO, TMPRSS4, TAF1C, H3-3A, NECTIN4, CGREF1, LRRC24, ACOT1, SEPHS2, TMEM270, ISM2, TUBB1, BRI3, KCNS3, TINF2, SRMS, MVD,
BASP1, FLAD1, TUBB4B, KLHL33, TMEM106C, HRH1, DLX1, HDLBP, PKD1L2, FBLIM1, PWP2, OPTC, PPFIA4, GNB5, TNS2, CAPN7, ZNF276, NDUFAF3, TNFAIP2, TMC6, CENATAC, IGFN1, MUC20, LRRC14, PKP1,
GATD3, LYSMD1, NTN3, TRMT61A, BOLA2B, BOLA2, PDGFA, H3C15, EMX1, HOXC6, PRR30, RPL13, SIX5, KRTAP10-10, AHNAK2, KRTAP10-4, RITA1, FAM178B, SP7, DEXI, LCN2, FDPS, TNFRSF12A, ST6GALNAC4, TONSL,
SLC25A44, CDH24, RBM42, NUAK2, SH3BGR, XKR7, POLR3H, CPNE7, JAG2, PRR7, IPO4, KRT75, ABO, PC, RNF151, RUSF1, GSE1, PKM, H2AC8, FXYD6, TRIM41, ATP5MC1, NME3, PRDM7, SERPINA10,
SCN2B, QRFP, PAM16, AQP5, FMOD, SMPD3, SPATC1, H4C5, UCK1, TBCB, DNAJB8, RGS3, BRD2, IL18BP, SLC27A4, CTU2, AEBP1, MUC4, COL20A1, SH3GLB2, CYP1B1, MTMR11, CENPT, TMEM39B, RIN1,
RELL2, ARPC5L, LRRC25, ZBTB45, UBE2J2, DBNDD1, P4HB, BRICD5, EEF1G, EMP2, PKLR, DPP3, RAB11FIP3, TOR1A, VPS28, SPRYD3, ZC3H18, PSMB5, B4GALT7, PRKAR1A, STX6, SRRT, AK1, N4BP3, NKD2,
CYBA, FAM193B, CD74, EPN3, KRTAP12-3, CAPNS1, TCF25, ZNF707, ST6GALNAC6, MAP3K9, HDAC7, SAMD10, IL17C, NME2P1, PCGF1, TUT1, ST3GAL1, RPL28, SLC6A3, NOVA2, NDUFB10, FRG2B, TMEM9, TPRN, BIN2,
NSMF, TRAP1, PHLDA3, MACROD1, HEMK1, BRF1, CD7, CACNA1S, ORAI2, POMT1, TSPAN10, REN, VPS9D1, GMCL2, FOXA1, FTSJ3, ZNF668, SDC4, DEF8, SPSB3, SIPA1, PLEKHG2, KRTAP12-2, FCN2, PRDM9,
FGF19, KCNJ18, SYNE3, VGF, COMMD5, TCFL5, FBXO24, BOLA1, CALML4, DOC2A, HK2, MKS1, EEF1A2, ANG, SHANK2, TEDC1, CSNK1D, AZIN1, RNASEH2C, RPL3L, FRG2C, SPG7, WDR83, DPCD, PTPA,
MPG, KALRN, IPPK, TRIM28, ENTREP3, NPAS4, ADGRB1, H4C15, IRF1, TMEM222, ZFP41, GPS1, RMI2, MLST8, ATP6V0C, SHH, IL17RC, TGIF2, ERN1, OXLD1, SLCO2B1, ADRM1, ECHDC3, CDH17, RETREG2,
CYB561, TMEM59L, AIRE, HOXC10, ANAPC2, NFATC2, FLT4, GALNT9, RMND5B, GSTM3, KRTAP10-11, PSMB11, SLC50A1, IFT38, HS1BP3, VIPAS39, LARGE2, WDR38, MYG1, TEX19, RELA, CERS2, AAAS, ALKBH4, RPL18,
AXIN1, UBAC1, KDM6B, ZFP36L1, IP6K3, EIF1AD, CLEC16A, TUFM, BCAR1, CLN6, UBE2Z, RTEL1, LSM14B, H3C14, GABRP, TOP1MT, TOR2A, ZNF512B, CAPG, BRAT1, SSUH2, OR4D1, ZBP1, PSMA7, KRT72,
FOXH1, TMC8, VIL1, SPATA20, GBA1, LRRC45, SF3B4, ZNFX1, CLDN3, UROC1, KRT6A, OGFR, H4C2, SULT1A2, DDX49, GPIHBP1, HOXC4, ADAM17, SLC38A8, DPEP1, TMEM88, ARHGAP30, EIF4E1B, HRNR, CDK13,
ADCY6, HMGN1, MOGS, EPS8L3, MAF1, MTA1, DIP2C, PELI3, ALPK3, ZFTRAF1, MAP2K3, GLI1, RBM17, HSP90AA1, TTLL13, ACOT4, F11R, GID8, CATSPER1, ETNK2, ALYREF, CLK2, CIB3, CD2BP2, GCK,
DEFB115, MCEE, CDT1, DUS1L, ETV2, KRTAP10-12, SEC14L1, RALGDS, BEGAIN, DNASE1, ARAP1, FASN, CFAP410, LBX2, MRFAP1, EPB41L4B, NUBP2, SURF1, CELSR2, STX16, MR1, CPM, DPM3, HNRNPAB, DRC4,
CD79B, HBZ, DEGS2, PYM1, STKLD1, EXOSC6, MAN2B1, TAF4, SLC27A3, ZC3H3, LPIN3, DBNL, OR1J4, HCFC1R1, PHPT1, ZNF469, RECQL5, COG8, KRT74, KLHL26, DMWD, RPS21, SLC35E1, H4C13, TPT1P8,
AQP6, ITGB4, MTG2, TRADD, RABGGTA, TTC16, DPH7, NACAD, IL1RN, HOXC11, DDX54, NR4A1, AP1S1, OR1J2, PRRC2B, TRIB1, EFCAB3, BANF1, LFNG, PATZ1, RECQL4, ODF1, KIFC2, PCIF1, CRTC2,
CRIP2, PHYKPL, DCXR, SYTL1, ITPRIPL2, IL11, CHST13, DBP, CA11, SSBP4, GZMB, PCOLCE, HOXC5, E2F4, GPT
